4-(Methylnitrosamino)-1-(3-pyridyl)-1-butanol
Homo sapiens, Enrichr library Metabolomics Workbench Metabolites 2022

Set type: enzymes and proteins linked to a metabolite
Resource: https://www.metabolomicsworkbench.org/

Genes (24):
UGT2A2 UGT1A9 UGT2A1 UGT2B11 CYP2A7 CYP2A13 UGT2B4 UGT1A8 UGT2B7 UGT1A6 UGT1A5 CBR1 UGT1A4 UGT1A1 CBR3 UGT1A10 UGT2B15 CYP2A6 UGT2B28 UGT1A7 UGT1A3 HSD11B1 UGT2B10 UGT2B17
